Organism: Homo sapiens
Source: IntOGen compendium of mutational cancer drivers

Drivers (25):
- HLA-A (major histocompatibility complex, class I, A): loss of function, (3% of 72 samples, CGCI_WGS_BL_2020)
- TP53 (tumor protein p53): activating, (17% of 72 samples, CGCI_WGS_BL_2020); (60% of 15 samples, PEDCBIOP_WXS_BLY_PRY)
- PHF6 (PHD finger protein 6): loss of function, (3% of 72 samples, CGCI_WGS_BL_2020)
- DDX3X (DEAD-box helicase 3 X-linked): loss of function, (36% of 72 samples, CGCI_WGS_BL_2020) | activating, (20% of 15 samples, PEDCBIOP_WXS_BLY_PRY)
- SMARCA4 (SWI/SNF related BAF chromatin remodeling complex subunit ATPase 4): loss of function, (17% of 72 samples, CGCI_WGS_BL_2020) | activating, (47% of 15 samples, PEDCBIOP_WXS_BLY_PRY)
- ID3 (inhibitor of DNA binding 3): loss of function, (38% of 72 samples, CGCI_WGS_BL_2020); (47% of 15 samples, PEDCBIOP_WXS_BLY_PRY)
- MYC (MYC proto-oncogene, bHLH transcription factor): loss of function, (69% of 72 samples, CGCI_WGS_BL_2020)
- CARD11 (caspase recruitment domain family member 11): activating, (13% of 15 samples, PEDCBIOP_WXS_BLY_PRY)
- USP7 (ubiquitin specific peptidase 7): loss of function, (4% of 72 samples, CGCI_WGS_BL_2020)
- KMT2D (lysine methyltransferase 2D): loss of function, (8% of 72 samples, CGCI_WGS_BL_2020)
- FOXO1 (forkhead box O1): activating, (32% of 72 samples, CGCI_WGS_BL_2020); (13% of 15 samples, PEDCBIOP_WXS_BLY_PRY)
- ARID1A (AT-rich interaction domain 1A): loss of function, (28% of 72 samples, CGCI_WGS_BL_2020); (13% of 15 samples, PEDCBIOP_WXS_BLY_PRY)
- PCBP1 (poly(rC) binding protein 1): loss of function, (11% of 72 samples, CGCI_WGS_BL_2020); (13% of 15 samples, PEDCBIOP_WXS_BLY_PRY)
- CCND3 (cyclin D3): loss of function, (11% of 72 samples, CGCI_WGS_BL_2020) | activating, (47% of 15 samples, PEDCBIOP_WXS_BLY_PRY)
- RHOA (ras homolog family member A): activating, (10% of 72 samples, CGCI_WGS_BL_2020); (33% of 15 samples, PEDCBIOP_WXS_BLY_PRY)
- NSD2 (nuclear receptor binding SET domain protein 2): loss of function, (3% of 72 samples, CGCI_WGS_BL_2020)
- TBL1XR1 (TBL1X/Y related 1): activating, (4% of 72 samples, CGCI_WGS_BL_2020)
- BCL7A (BAF chromatin remodeling complex subunit BCL7A): activating, (7% of 72 samples, CGCI_WGS_BL_2020)
- TFAP4 (transcription factor AP-4): loss of function, (11% of 72 samples, CGCI_WGS_BL_2020) | activating, (20% of 15 samples, PEDCBIOP_WXS_BLY_PRY)
- BCR (BCR activator of RhoGEF and GTPase): loss of function, (7% of 72 samples, CGCI_WGS_BL_2020)
- FBXO11 (F-box protein 11): loss of function, (14% of 72 samples, CGCI_WGS_BL_2020); (40% of 15 samples, PEDCBIOP_WXS_BLY_PRY)
- FAT1 (FAT atypical cadherin 1): activating, (6% of 72 samples, CGCI_WGS_BL_2020)
- P2RY8 (P2Y receptor family member 8): loss of function, (4% of 72 samples, CGCI_WGS_BL_2020) | activating, (27% of 15 samples, PEDCBIOP_WXS_BLY_PRY)
- SIN3A (SIN3 transcription regulator family member A): loss of function, (11% of 72 samples, CGCI_WGS_BL_2020)
- CDKN2C (cyclin dependent kinase inhibitor 2C): activating, (4% of 72 samples, CGCI_WGS_BL_2020)

Gene list: Driver genes in BL
Parent terms: is a Cancer driver genes, all tumour types
